Organism: Xenopus tropicalis
Source: Gene Ontology annotations
Aspect: biological process
Evidence codes: IEA electronic annotation

Genes annotated directly (2):
- LOC116406716 (transporter 2, ATP binding cassette subfamily B member): acts upstream of or within, IEA
- tap2 (transporter 2, ATP-binding cassette, sub-family B (MDR/TAP)): acts upstream of or within, IEA

GO term: antigen processing and presentation of endogenous peptide antigen via MHC class I
The process in which an antigen-presenting cell expresses a peptide antigen of endogenous origin on its cell surface in association with an MHC class I protein complex. The peptide antigen is typically, but not always, processed from a whole protein. Class I here refers to classical class I molecules.
Identifier: GO:0019885
Synonyms: endogenous peptide antigen processing and presentation via MHC class I
Parent terms: is a antigen processing and presentation of peptide antigen via MHC class I; is a antigen processing and presentation of endogenous peptide antigen
